GO term: L-type voltage-gated calcium channel complex
Species: Canis lupus familiaris
Database: Gene Ontology annotations
Description: A type of voltage-dependent calcium channel responsible for excitation-contraction coupling of skeletal, smooth, and cardiac muscle. 'L' stands for 'long-lasting' referring to the length of activation.
Identifier: GO:1990454
Parent terms: is a voltage-gated calcium channel complex; part of T-tubule
Aspect: cellular component
Evidence codes: IBA biological aspect of ancestor; IEA electronic annotation

Genes annotated directly (5):
- CACNB2 (calcium voltage-gated channel auxiliary subunit beta 2): part of, IEA
- CACNG1 (calcium voltage-gated channel auxiliary subunit gamma 1): part of, IBA; IEA
- CACNG6 (calcium voltage-gated channel auxiliary subunit gamma 6): part of, IBA; IEA
- CACNA2D1 (calcium voltage-gated channel auxiliary subunit alpha2delta 1): part of, IBA; IEA
- CACNA1D (calcium voltage-gated channel subunit alpha1 D): part of, IEA
